spinocerebellar ataxia type 29
Homo sapiens, GenCC gene-disease validity submissions

Identifier: MONDO:0007298

Genes (1):
- ITPR1 (inositol 1,4,5-trisphosphate receptor type 1): definitive (autosomal dominant, ClinGen) PMID:8538767 PMID:11334652; strong (autosomal dominant, Labcorp Genetics (formerly Invitae)) PMID:8279653 PMID:21555639; supportive (autosomal dominant, Orphanet) PMID:22986007; strong (autosomal dominant, G2P) PMID:22986007 PMID:26770814; 1 more
